Gene set: Precatalytic spliceosome
Species: Homo sapiens
Database: Enrichr library Jensen COMPARTMENTS
Set type: proteins located in a subcellular compartment
Resource: http://compartments.jensenlab.org/

Genes (24):
- RBMX2 (RNA binding motif protein X-linked 2)
- CRNKL1 (crooked neck pre-mRNA splicing factor 1)
- SNRPD1 (small nuclear ribonucleoprotein D1 polypeptide)
- PRPF38A (pre-mRNA processing factor 38A)
- SON (SON DNA and RNA binding protein)
- SF3B2 (splicing factor 3b subunit 2)
- PHF5A (PHD finger protein 5A)
- SF3B6 (splicing factor 3b subunit 6)
- PRPF38B (pre-mRNA processing factor 38B)
- SNRNP70 (small nuclear ribonucleoprotein U1 subunit 70)
- SNRPE (small nuclear ribonucleoprotein polypeptide E)
- AGGF1 (angiogenic factor with G-patch and FHA domains 1)
- SNRNP40 (small nuclear ribonucleoprotein U5 subunit 40)
- LSM3 (LSM3 homolog, U6 small nuclear RNA and mRNA degradation associated)
- BCAS2 (BCAS2 pre-mRNA processing factor)
- PRPF31 (pre-mRNA processing factor 31)
- PLRG1 (pleiotropic regulator 1)
- LSM2 (LSM2 homolog, U6 small nuclear RNA and mRNA degradation associated)
- SNRNP35 (small nuclear ribonucleoprotein U11/U12 subunit 35)
- SF3B5 (splicing factor 3b subunit 5)
- SNU13 (small nuclear ribonucleoprotein 13)
- SNRNP27 (small nuclear ribonucleoprotein U4/U6.U5 subunit 27)
- SNRPD3 (small nuclear ribonucleoprotein D3 polypeptide)
- SNRPG (small nuclear ribonucleoprotein polypeptide G)
